Organism: Homo sapiens
Source: Harmonizome dataset Pathway Commons Protein-Protein Interactions
Set type: interacting protein
Association: protein-protein associations from low-throughput or high-throughput protein-protein interaction data
Measurement: association by data aggregation

Genes (113):
CD80, SH3BP2, ABL1, NFATC3, CD3D, CD4, LAT, UBE2L3, GRB2, UBE2D2, HLA-DQA2, HLA-DRB5, APP, SPHK1, TUBA1B, CD86, PAG1, CARD11, ANAPC11, PRKCB, MAP4K1, FCRL3, MAPK3, CD3G, CD79B,
CBLC, HLA-DRB3, RASA1, DEF6, ERBB3, TRB, KIT, WIPF1, PRKCD, CAMK2A, CBL, MUC1, NOS3, HSP90AA1, PRKCG, PRKCQ, SHC1, PPP3CB, CRKL, TRBC1, MET, ASB3, TUBA4A, CBLB, CSNK1A1,
HLA-DQB1, SH2B3, PLCG1, SLA2, LCP2, MAPK14, ACP1, TRA, MAPK1, RASGRP2, CD5, PTPN22, CD38, GAB2, CD3E, PRKCA, HLA-DRA, HLA-DRB4, TRAC, FKBP1A, FCGR3A, PTPRC, HLA-DQB2, PTPN3, SLA,
HLA-DRB1, CALM1, IFNAR1, LCK, TUBA1A, CSK, HLA-DQA1, VCP, NR0B2, HLA-DPB1, PTPN6, NFATC2, DUSP3, SIT1, VAV1, TYROBP, CD247, PTK2B, NFAM1, TUBB, HSPA4, SOS1, HLA-DPA1, CD28, LAX1,
EGFR, GRAP2, SHB, PIK3R1, NDUFB8, SLAMF6, UBC, FYN, CRK, PRLR, TRBV12-3, PTK2, DBNL

Set: ZAP70
zeta-chain (TCR) associated protein kinase 70kDa. This gene encodes an enzyme belonging to the protein tyrosine kinase family, and it plays a role in T-cell development and lymphocyte activation. This enzyme, which is phosphorylated on tyrosine residues upon T-cell antigen receptor (TCR) stimulation, functions in the initial step of TCR-mediated signal transduction in combination with the Src family kinases, Lck and Fyn. This enzyme is also essential for thymocyte development. Mutations in this gene cause selective T-cell defect, a severe combined immunodeficiency disease characterized by a selective absence of CD8-positive T-cells. Two transcript variants that encode different isoforms have been found for this gene. [provided by RefSeq, Jul 2008] (NCBI Entrez Gene Database, 7535)
Link: http://www.ncbi.nlm.nih.gov/gene/7535
